# nontraumatic

Organism: Homo sapiens
Source: Harmonizome dataset GeneRIF Biological Term Annotations
Set type: biological term
Association: gene-biological term associations from literature-supported statements describing functions of genes
Measurement: association by literature curation

Genes (11):
- ADIPOQ (adiponectin, C1Q and collagen domain containing)
- APOA1 (apolipoprotein A1)
- APOB (apolipoprotein B)
- BMP2 (bone morphogenetic protein 2)
- F13A1 (coagulation factor XIII A chain)
- F5 (coagulation factor V)
- FGF2 (fibroblast growth factor 2)
- NOS2 (nitric oxide synthase 2)
- NOS3 (nitric oxide synthase 3)
- PPARG (peroxisome proliferator activated receptor gamma)
- VEGFA (vascular endothelial growth factor A)
